# PMC8264799-DataSheet 1.Docx-0-Up Regulated Genes

Organism: Homo sapiens
Source: Enrichr library Rummagene signatures
Set type: gene sets mined from supplementary tables of open-access papers
Resource: https://rummagene.com/

Labelled up (27):
ARHGDIB, BIRC3, BNC1, CCN2, CPS1, ELOA, EPHA2, FBN2, HCLS1, KCNK1, KRT7, KRT8, LIF, LTBP2, MME, PAX8, PKP2, PLAU, SAA1, SAA2, SEMA4D, TFPI, TFPI2, TGM1, TIE1,
TM4SF1, VEGFC

Study: PMC8264799
